# endocardial cushion formation (GO:0003272)

Organism: Rattus norvegicus
Source: miEAA, GO Annotations indirect mature

microRNAs (1):
- rno-miR-30b-5p
